Organism: Homo sapiens
Source: miEAA, GO Annotations indirect mature

microRNAs (37):
- hsa-miR-107
- hsa-miR-1268a
- hsa-miR-1268b
- hsa-miR-142-3p
- hsa-miR-150-5p
- hsa-miR-17-3p
- hsa-miR-193b-3p
- hsa-miR-1976
- hsa-miR-203a-3p
- hsa-miR-214-5p
- hsa-miR-218-5p
- hsa-miR-24-3p
- hsa-miR-3652
- hsa-miR-371b-5p
- hsa-miR-375-3p
- hsa-miR-4284
- hsa-miR-4430
- hsa-miR-4486
- hsa-miR-4505
- hsa-miR-4722-3p
- hsa-miR-505-3p
- hsa-miR-5193
- hsa-miR-5196-3p
- hsa-miR-5787
- hsa-miR-585-3p
- hsa-miR-647
- hsa-miR-6514-3p
- hsa-miR-660-3p
- hsa-miR-6727-3p
- hsa-miR-6747-3p
- hsa-miR-6811-3p
- hsa-miR-6821-5p
- hsa-miR-6828-5p
- hsa-miR-6842-3p
- hsa-miR-6847-3p
- hsa-miR-7977
- hsa-miR-92a-3p

microRNA set: positive regulation of dense core granule biogenesis (GO:2000707)
